Organism: Danio rerio
Source: FishEnrichr library GO Biological Process 2018
Set type: genes annotated to a Gene Ontology biological process

Genes (16):
- brf2 (BRF2 general transcription factor IIIB subunit)
- fancc (FA complementation group C)
- glrx2 (glutaredoxin 2)
- gsr (glutathione-disulfide reductase)
- msrb2 (methionine sulfoxide reductase B2)
- msrb3 (methionine sulfoxide reductase B3)
- nfe2l2a (nfe2 like bZIP transcription factor 2a)
- park7 (parkinson protein 7)
- prdx5 (peroxiredoxin 5)
- prdx6 (peroxiredoxin 6)
- pxmp2 (peroxisomal membrane protein 2)
- romo1 (reactive oxygen species modulator 1)
- ryr1b (ryanodine receptor 1b (skeletal))
- sirt2 (sirtuin 2 (silent mating type information regulation 2, homolog) 2 (S. cerevisiae))
- slc25a24 (solute carrier family 25 member 24)
- srxn1 (sulfiredoxin 1 homolog (S. cerevisiae))

Gene set: cellular response to oxidative stress (GO:0034599)
